# Chromosome 4

Organism: Rattus norvegicus
Source: miEAA, miRBase Chromosomes precursor

microRNAs (21):
rno-mir-129-1, rno-mir-141, rno-mir-148a, rno-mir-182, rno-mir-183, rno-mir-196b-1, rno-mir-196b-2, rno-mir-200c, rno-mir-29a, rno-mir-29b-1, rno-mir-3553, rno-mir-3556a, rno-mir-3575, rno-mir-3587, rno-mir-489, rno-mir-490, rno-mir-592, rno-mir-653, rno-mir-671, rno-mir-879, rno-mir-96
